microRNA set: epithelial fluid transport
Species: Homo sapiens
Database: miEAA, miRPathDB GO Biological process mature

microRNAs (3):
- hsa-miR-4328
- hsa-miR-433-3p
- hsa-miR-494-3p
